Pathway: BIOCARTA_GHRELIN_PATHWAY
Species: Homo sapiens
Database: MSigDB C2, Enrichment Map gene sets

Genes (12):
GH1 GHRH GHRL IGF1 IGFALS IGFBP1 IGFBP2 IGFBP4 IGFBP5 IGFBP6 RAPGEF5 SST
